GO term: nicotinamide riboside transport
Species: Pseudomonas aeruginosa PAO1
Database: Gene Ontology annotations
Description: The directed movement of a nicotinamide riboside, which is a pyridine-3-carboxamide covalently bonded to a ribose sugar, into, out of or within a cell, or between cells, by means of some agent such as a transporter or pore.
Identifier: GO:0034258
Parent terms: is a nucleoside transport
Aspect: biological process
Evidence codes: IEA electronic annotation

Genes annotated directly (1):
- PA1958 (transporter): involved in, IEA
